Organism: Homo sapiens
Source: ChEA3 tissue library, cervix
Content: genes co-expressed with the factor in samples of this tissue

Co-expressed genes (300):
UBL4A, UBL7, COX5A, ERAL1, ECHS1, THAP4, MRPL37, PFN1, RNF187, ARF5, BCL7B, PPP4C, KLHDC3, NME2, MRPL28, ERI3, FBL, ENDOG, RPS5, UBE2M, MRPL10, HSPBP1, PAGR1, EMD, PRDX5,
METTL13, PHB1, PPME1, SSNA1, INTS15, ARF1, AIP, EIPR1, PSMB6, PRELID1, SAC3D1, CAPNS1, NME1, PRPS1, PCBD1, PRDX2, CTDNEP1, POMGNT2, TUBG1, ELK1, PIERCE1, TRAPPC1, NABP2, RHOD, RNF5,
MEA1, PA2G4, NFKBIL1, COPS7A, ZNF784, ASF1B, FLOT2, ATP5MF-PTCD1, LHX2, POLR2E, RUVBL2, U2AF2, SURF2, PSMD3, FKBP8, COA4, SSRP1, CPTP, HDGF, MESP1, NDUFA8, TCF3, PEMT, RPL8, PARD6A,
PSMC3, SPR, MTFP1, RPS11, LSM2, DCTPP1, MAPKAPK3, SNX12, CDC34, BBLN, PPP2R5D, MEN1, WBP11, TMCC2, FN3KRP, TUBB, SRM, PSMC5, FAM50B, POLD2, PPM1G, GARIN5A, GAPDH, MRPS26, DAXX,
MRPL54, TK1, MYDGF, SIX2, MRPS18A, ADISSP, SENP3, ASB13, TMEM203, CDIP1, JOSD2, FKBPL, TYMS, PRPF19, BLOC1S4, PKM, AGPAT1, AURKAIP1, EIF2AK1, ITPKA, CSTF2, NOB1, RPL18, PREB, ZBTB9,
WIPI2, ZNF768, DNAAF5, VEGFB, TMEM109, DAP, CHCHD4, PRMT1, BCAT2, PPP1R14B, ALDOA, SAMD1, NAXE, NUDC, CCT3, RNASEH2A, RRAGA, RPS3, AC007325.4, CDK5, CCT7, ZNF581, SCAND1, KIAA2013, TMUB1,
SZRD1, ITPA, ADPRS, NELFB, NOC4L, EFNA4, RPLP0, RTL8A, MZT2B, RPA1, MAD2L2, CLTA, ZNF524, RBM42, TFE3, FEN1, TEAD4, TUFM, CFL1, RPL19, COPS6, TAF6, PEBP1, POLR2C, MRPL2,
TSR2, B4GALT2, MRPL43, SH2B2, UBQLN4, RPL29, ZNF358, NMT1, SGTA, PSMD4, EEF1G, ELP5, CDK4, IMPDH1, PPP2R1A, GTF3A, ZNF865, RING1, NT5DC2, AAMP, TAGLN2, WBP1LP2, CCDC86, C1QL1, TPI1,
RAC1, STBD1, APEX1, SWI5, SDHAF1, RPUSD2, CRIP1, RHOC, AP1S1, TMED9, CDR2L, TLE5, TMEM9, SAMD10, MRPS24, ECE2, PPDPF, TIMM22, SMKR1, RTF1, PFKP, MRPL12, YKT6, SLC61A1, FKBP2,
TWF2, RAB35, CHTF8, PLP2, BORCS6, BABAM1, STIP1, PRDX6, MSL3B, EIF3B, TAB1, FBXL14, CARM1, C1QBP, PRDX1, PIH1D1, ZNF580, IRAK1, SPINDOC, ALKBH5, DOHH, PCGF2, NR1H2, PMF1, COPE,
CCDC102A, VKORC1, TUBB4B, C10orf90, GNB2, FARSA, KCTD2, MDH2, MRPS12, PRADC1, LSM4, ROM1, COX8A, RAB5IF, COPRS, ZDHHC3, ZNF653, SNRNP25, EID2, CLTB, GPKOW, AC112497.1, PDAP1, TBCC, SLC35A4,
STRAP, MRPS2, IMP3, CUEDC2, SF3A1, HNRNPF, GCHFR, COMMD7, MRFAP1, NUDT1, HSD17B10, ZCCHC3, USF2, SNRPC, COPZ1, ERGIC3, UBE2Q1, DMTN, SCAMP3, GSS, ADRM1, RNF208, FTSJ3, PSMB5, LHPP

Transcription factor: THAP11 (THAP domain containing 11)
